Set: HP_MODERATELY_REDUCED_LEFT_VENTRICULAR_EJECTION_FRACTION
Species: Homo sapiens
Database: MSigDB 2026.2.Hs, Human Phenotype Ontology
Description: Moderately reduced left ventricular ejection fraction. A medium reduction in the fraction of blood pumped from the left ventricle with each cardiac cycle, defined as a left ventricular ejection fraction of 30-39 percent. [https://orcid.org/0000-0002-0736-9199, PMID:16376782, PMID:27206819, PMID:29083812]
Exact source: HP:0012665

Members (6):
NRAP, CRYAB, NEXN, EMD, MYZAP, ALPK3
